Organism: Homo sapiens
Source: Harmonizome dataset DISEASES Text-mining Gene-Disease Association Evidence Scores
Set type: disease
Association: gene-disease associations from automated text-mining of biomedical literature
Measurement: association by text-mining

Genes (15):
CDC27, CRP, GPT, SUCLG2, NONO, DAXX, ASPSCR1, CSN1S1, CAT, CD4, NOTCH1, CR1, HSPD1, TNNI3, MB

Gene set: pyomyositis
